Organism: Danio rerio
Source: Gene Ontology annotations
Aspect: biological process
Evidence codes: ISS sequence or structural similarity

Genes annotated directly (1):
- vip (vasoactive intestinal peptide): involved in, ISS

GO term: prolactin secretion
The regulated release of prolactin, a peptide hormone that stimulates lactation, from secretory granules in the anterior pituitary.
Identifier: GO:0070459
Parent terms: is a protein secretion; is a peptide hormone secretion
